Organism: Homo sapiens
Source: ChEA3 tissue library, innate immunity
Content: genes co-expressed with the factor in samples of this tissue

Co-expressed genes (300):
SOST ZKSCAN8P2 HOXC13 NPIPB7 UCP1 IRS4 KRT18P17 MYH1 COX11P1 TPRX2 IL31 RPL23AP80 GABRE ANKRD26P1 TEKT1 KRT8P11 PCDH19 MYH2 RP11-358N4.6 POU1F1 BHLHA15 SSXP10 TRIM64 OIT3 MAGEA6
HSFY3P CEP85L OLFM5P RPSAP44 GHC-602D8.2 AC017104.4 CEP162 TNFRSF10D PLA2G12B SLC25A52 WASHC2A DNAJA1P6 SNAPC1 NAALAD2 CDX1 CTB-134H23.2 RP11-69M1.4 AC010731.4 GET4 GAST FNDC7 ERAS SNIP1 EVPLL RP11-313I2.7
AP000648.6 AQP7P5 LGR5 OSR1 ADAMTS20 SRD5A2 HMGB1P20 GRIN2C OR5AU1 SFTPD CYP2U1 OVOL3 AMPD1 TRIM75 MYH4 CIB3 WASHC2C CFAP20 TRIM64EP MRPS31P2 RNASEH1P1 VN1R13P NPY1R ELOVL4 PYY
WNT11 AQP10 RP11-11A9.1 ESX1 KLHL32 CFAP210 GPRC5C CAMSAP3 TUFT1 RRAGC RAB21 WIF1 OR6E1P PWWP3B RSRC2 BAAT METTL21C FOXJ1 IMPG1 AC011530.4 ODF4 SNX16 MORF4L1P4 IL22RA2 ATF4P3
AFF4 IQCJ-SCHIP1 ARL5AP3 PSPC1 LY6D SLC25A20P1 HAO2 HOXD13 APOA2 TRA2A LATS2 HSD11B2 RPL23AP35 RP11-131O15.2 FGF2 DNAJA1 AC018804.6 ANKRD31 RAI2 CDY18P TPTE2 DADB-110M10.7 XXBAC-BPG32J3.19 TLX2 HSPA6
THAP1 RP11-50D9.4 PIWIL2 SOCS5P3 RRN3 VSX2 SOX3 ATOH7 NUTM2F RP11-407N17.2 HSPH1 YTHDF1 ALX1 OPALIN GOLGA6A ACY3 TBCAP3 PAPOLB TTC41P BTN1A1 RP11-326L17.1 KRT18P21 CUL3 RPS15AP36 CREBRF
S100A2 KCTD8 AC226150.3 EDA2R ZNF322 TINCR CLDN2 OR2E1P NPIPB6 SPDYA EFNA2 RP4-791K14.2 RP11-104H15.12 PPM1D ALKAL1 CFAP53 C2orf66 USP30 PUM1 RP11-35N6.6 SPPL3 GPBP1 KCTD4 HNRNPCP1 CRY1
PTP4A2P1 HSP90AB2P FGF18 TOP1 VDAC2P4 VXN ZNF721 HNRNPM ARSH YTHDF3 CTD-2666L21.1 DNAJC6 SCAND3 CCDC117 BEST2 TRIM55 RP11-2C24.5 PCDHAC1 RNFT1P3 HSPA4 CCDC144NL AC006486.9 MRPS15P1 MEX3C LIN52
S100A14 PLK5 PCF11 NPAS4 SLC6A15 KLHL15 RP11-241I20.4 PLK2 LMTK2 RPE65 SEPTIN14P12 ENTPD3 EPC1 DNAH10 JPH1 ATF4P4 POLR2A YTHDC1 AP001331.1 PKD1L3 VN1R90P BSPH1 FSCN3 TGM4 IKZF5
ZC3H18 METAP2 JMY NPPC KRT19P3 RPL22L1 LRRC37B RP11-3L10.2 GOLGA6B PDZD2 IL25 GLP1R TMPRSS9 AC005363.9 GAGE10 FGF21 TACR3 BPTF AMOTL2 HNRNPH3 MAP3K19 ZBTB11 EIF4A2 RP11-849F2.7 GUCY2C
PASD1 TUBB8 RHEBP2 CTD-2278I10.6 SPART WNT1 TAF7L MKRN3 KRTAP5-1 LRRC9 FAM222A OOSP1 CDKL4 RP11-452N17.1 AP000445.2 SAMD4A RP11-552E4.3 C20orf202 RP11-472G23.3 GDF9 ZNF887P STAG1 MSX2 HRK NOAZFP
RP11-730A19.7 MIER3 RMND5A RSPH4A NPIPB9 RP11-358N4.5 ARID4B EIF3A MAP7D2 KIAA0753 KLHDC9 RANP4 GAL3ST1 VWA3A TVP23B OR52B6 RBM24 OR7E122P GJC2 HOOK1 SPACA4 DAMA-236L13.19 IL17B GRTP1 DUSP8

Transcription factor: NR2E1 (nuclear receptor subfamily 2 group E member 1)
